Set: Osteoblast signaling
Species: Homo sapiens
Database: Enrichr library BioPlanet 2019
Set type: genes taking part in a curated pathway
Resource: https://tripod.nih.gov/bioplanet/

Genes (14):
COL1A1 EFCAB13 FGF23 IBSP ITGAV ITGB3 PDGFB PDGFRA PDGFRB PTH PTH1R SLC17A2 TNFRSF11B TNFSF11
